# increased cellular serine level

Organism: Schizosaccharomyces pombe
Source: PomBase single-locus phenotype annotations

A cell phenotype observed in the vegetative growth phase of the life cycle in which the amount of L-serine measured in a cell is higher than normal.

Genes whose perturbation gives this phenotype (1):
- tsc2 (Rheb GAP, tuberin Tsc2): tsc2delta (deletion, Substance quantification) PMID:14718525

Further genes annotated to more specific terms (1):
- avt3 (vacuolar amino acid transmembrane transporter Avt3)

Identifier: FYPO:0001728
Synonyms: increased cellular L-serine level; increased cellular serine level during vegetative growth
Parent terms: is a increased level of substance in cell during vegetative growth
Child terms with annotated genes: increased vacuolar serine level (1)
